Organism: Rattus norvegicus
Source: TISSUES (Jensen lab), experiments channel; confidence from 1 to 5 (part 1 of 4)
Aspect: BrendaTissueOBO

Genes annotated directly (24):
- Fth1 (ferritin heavy chain 1): confidence 3, MIT
- Lsm5 (LSM5 homolog, U6 small nuclear RNA and mRNA degradation associated): confidence 0, BodyMap | confidence 1, BodyMap; MIT
- Abl1 (ABL proto-oncogene 1, non-receptor tyrosine kinase): confidence 0, MIT | confidence 1, BodyMap
- Nhp2 (NHP2 ribonucleoprotein): confidence 1, BodyMap | confidence 0, BodyMap
- Pcdha4 (protocadherin alpha 4): confidence 1, BodyMap; MIT | confidence 0, BodyMap; MIT
- Hba-a1 (hemoglobin alpha, adult chain 1): confidence 0, BodyMap | confidence 2, MIT
- AY172581.9: confidence 4, BodyMap | confidence 2, MIT
- Mmp12 (matrix metallopeptidase 12): confidence 0, BodyMap | confidence 2, MIT
- Ankrd12 (ankyrin repeat domain 12): confidence 0, BodyMap | confidence 1, BodyMap; MIT
- Crybg3 (crystallin beta-gamma domain containing 3): confidence 2, BodyMap | confidence 1, MIT | confidence 0, MIT
- Mal2 (mal, T-cell differentiation protein 2): confidence 2, BodyMap; MIT | confidence 0, BodyMap
- Mtarc2 (mitochondrial amidoxime reducing component 2): confidence 1, BodyMap; MIT | confidence 0, MIT | confidence 2, BodyMap
- Mical2 (microtubule associated monooxygenase, calponin and LIM domain containing 2): confidence 1, BodyMap; MIT | confidence 0, MIT
- Mgat5 (alpha-1,6-mannosylglycoprotein 6-beta-N-acetylglucosaminyltransferase): confidence 1, BodyMap; MIT | confidence 0, BodyMap
- Ahi1 (Abelson helper integration site 1): confidence 1, BodyMap; MIT | confidence 0, BodyMap
- Rora (RAR-related orphan receptor A): confidence 1, BodyMap | confidence 0, MIT; BodyMap
- Ctnna3 (catenin alpha 3): confidence 2, BodyMap | confidence 0, BodyMap
- Palm2akap2 (PALM2 and AKAP2 fusion): confidence 3, BodyMap | confidence 2, MIT | confidence 1, BodyMap | confidence 0, MIT
- Zfp772 (zinc finger protein 772): confidence 1, BodyMap; MIT | confidence 0, BodyMap; MIT
- Zfp958 (zinc finger protein 958): confidence 1, BodyMap; MIT | confidence 0, MIT
- Pomp (proteasome maturation protein): confidence 0, MIT; BodyMap
- Rps27a (ribosomal protein S27a): confidence 3, BodyMap | confidence 2, MIT; BodyMap | confidence 1, MIT
- Ak6 (adenylate kinase 6): confidence 0, BodyMap | confidence 1, MIT; BodyMap
- Lcn2 (lipocalin 2): confidence 0, BodyMap | confidence 2, MIT

Genes annotated directly: confidence 1, BodyMap (252):
Aadacl4fm2 Abra Acvr1c Agbl4-2 Ahsg Akr1d1 Aldob Alox12b Ampd1 Angptl3 Ankrd23 Ankrd53 Ano5 Anxa9 Aqp7 Arr3 Asb16 AY172581.1 AY172581.11 AY172581.12 AY172581.13 AY172581.16 AY172581.17 AY172581.4 AY172581.6
AY172581.8 B3galt2 Best1 Bmp10 Bpnt2 C18h5orf46 C4h12orf60 C4h12orf71 Cd99l4 Ceacam9 Chchd4l1 Cimip2a Clec2d2l3 Cmya5 Cnfn Coa8 Commd5 Crisp3 Csta D3ZD02_RAT D3ZD38_RAT D3ZGY4_RAT D3ZI75_RAT D3ZLM1_RAT D3ZPL5_RAT
D3ZS15_RAT D4A5L9_RAT Da2-19 Dcp2 Ddit4l Dhrs7c Dkk4 Dnah5 Dsg1 E9PSU5_RAT Elovl4 Elovl6 ENSRNOP00000048585 ENSRNOP00000053070 ENSRNOP00000064495 ENSRNOP00000066610 F1LU15_RAT F1LX92_RAT F1LZG0_RAT F1LZY4_RAT F1M034_RAT F1M053_RAT F1M5B1_RAT F1MA00_RAT F7EUP0_RAT
F7F730_RAT F7F9J5_RAT F7FKF2_RAT Fabp1 Fads2b Fmol Gatd1 Gc Gcm2 Ghrl Gltpd2 Glyat Gng3 Gns Gpr17 Gpr22 Gsdma Gsta2 Gsta3l1 H1f1 H2ac20 H2ac21 H2aj H2bc1 H3c1
Hhatl Hiat1-ps1 Hist1h4a Hjv Hmgb1-2 Hnrnpab Hoxa5 Hprt1 Hsd3b5 Ifitm5 Ifnk Insyn2a Insyn2b Itprip Klhl40 Klkb1 Krt222 Krt5 Lce1e Lctl Lep Lhfpl5 LOC100361645 LOC100363112 LOC100912030
LOC102548541 LOC102552326 LOC103694506 LOC317588 LOC498414 LOC498759 LOC499219 LOC499565 LOC499843 LOC500350 LOC500877 LOC500948 LOC684762-3 LOC685391 LOC685406 Lrrc14b Lrrc2 Lrrtm2 M0R3M2_RAT M0R4I5_RAT M0R606_RAT M0R6V5_RAT M0R9Y9_RAT M0RAB1_RAT M0RAJ0_RAT
M0RCB1_RAT M0RD73_RAT M0RDJ9_RAT Mab21l1 Masp2 Mog Mrpl36 Msmp Myadml2 Myh7 Myl2 Myoc Myom3 Natd1 Nfs1 Nmrk2 Nphs2 Nr1i3 Nrap Nxpe5l1 Omg P2rx5 Pdzk1 Phf8l Phykpl
Pigm Plin4 Pnoc Pnpla3 Polr2h Pp2d1 Ppp1r27 Prox2 Prr32 Prss48 Ptger1 Q6QI52_RAT Q7TP85_RAT Q7TPL0_RAT Rab39a Ratnp-3b Rbm12 Rbm39 rCG_62717 rCG_63658 Redic1 RGD1565323 Rn50_10_0890.4 Rn50_X_1141.3 Rpl26-ps13
Rps27a-ps28 Rsl1d1 Ryr1 Ryr2 Sbk2 Serinc4 Serpinb11 Serpinb5 Setl2 Slc10a1 Slc24a5 Slc25a51 Slc26a1 Slc3a1 Smad9 Smim13 Smim18 Smtnl1 Smyd1 Spaca5 Spata9 Spmip1 Sprr1a Sptssb Srl
Ssx1 Sycp3 Tektip1 Tgm4 Tmem151a Tmem182 Tmem253 Tmprss11a Tnni1 Tpd52l3 Tprkb-2 Trappc2b Triap1 Trim29 Trim55 Tshb Tspan4 Ttr Unc45b Vom2r52l1 Vps37c Wfdc11 Xirp1 Xirp2 Zfp260
Zfp420 Zfp566

Genes annotated directly: confidence 3, BodyMap (19):
AY172581.3 Rn18s Aadacl2fm3 Rps26l6 AY172581.7 LOC102550396 Myh8 Nppa LOC499823 Krt13 Ccdc152 S100a7l2 AY172581.10 AY172581.22 LOC103690821-5 AY172581.18 Rpl38 AY172581.19 Rn5s

Genes annotated directly: confidence 2, BodyMap (41):
Actn3, Alb, AY172581.14, AY172581.15, AY172581.2, AY172581.20, AY172581.21, AY172581.23, AY172581.5, D4ABY7_RAT, ENSRNOP00000012684, F7FDC8_RAT, Hmgn1, LOC100911498, LOC499136, M0R595_RAT, M0R6H0_RAT, M0R927_RAT, M0RAE2_RAT, M0RAW8_RAT, Mk1, Mt4, Myh1, Myl1, Myl3,
Ncbp2, Ogn, Q6TXI4_RAT, Rn50_X_0746.3, Rpl35a, Rps20-ps12, Rps6, Rptn, Serpinb12, Serpinb3a, Sprr3, Stfa3, Tcim, Tgm3, Ttn, Ucp1

Genes annotated directly: confidence 4, BodyMap | confidence 3, MIT (4):
mt-Co1, AY172581.24, Lyz2, Sftpc

Genes annotated directly: confidence 0, MIT (676):
Ctrc, Hcn4, M0RBL2_RAT, Optc, Xkr5, Atn1, D3ZEI0_RAT, Gpr84, F1M7F2_RAT, Prg2, Cdh22, Cimap1c, Vil1, M0R660_RAT, Mmp7, Mymx, Necab2, F1M0B7_RAT, Cyp2d1, Fam114a1l1, F1LZC5_RAT, M0RCS3_RAT, C3h9orf50, Dscaml1, Zfyve28,
Cd207, Krt1, Il25, Brdt, Nxpe5, Mypop, Samd14, Nr4a3, Gstm6, M0RBH3_RAT, Msc, Adra2a, Ankle1, Ephb1, M0R866_RAT, Lpo, Tmem61, Tnfrsf17, Ngb, Ctxn3, Samd13, Cdhr2, Zfp286a, Mcidas, Sgo2,
Rtn4r, Srxn1, Snx31, C5h6orf163, Nudt10-2, Cyp46a1, Slc36a3, Pla2g10, Eqtn, Lenep, Cldn9, Spsb2, D3ZU99_RAT, Ccno, Rspo2, Frmd7, Kcnh6, Zfp663, Egr3, LOC688649, Tmprss3, Tubg2, Hrh1, Rps8l1, ENSRNOP00000065457,
Olr59, Dlg5l13, Chst6, Sapcd1, Steap1, Fam181b, Raet1ll1, Fam163a, Stra6, Marchf4, Srcin1, Cabp1, Ppbp, Nr0b2, Rgs17, Slpi-ps1, Sapcd2, Lrrc26, Or51e1, Insl3, Znf454, Pax8, Gja3, Zfp831, Bmp8b,
Gnat1, Sct, F1LTW8_RAT, Gapt, Ly6g6f, D4A4G9_RAT, Tldc2, Sctr, Pglyrp2, D3ZKG6_RAT, Snrpd2l, Rtp3, Hmx3, Lkaaear1, Il12a, Sectm1a, Lif, Dtx1, Agmat, Lsm6l1, Mslnl, Rplp2l3, Eme1, Ces2, Nek2,
Angpt4, F1LXA2_RAT, Olah, Pmel, Gnb3, Krt77, Espl1, Fscn3, M0R6L9_RAT, Pcdhb7, Msx3, Syt3, F1M706_RAT, Mcpt1l4, Gas2, Eaf2, Lrfn3, LOC100364509, M0R7G7_RAT, Slc13a3, Ca10, A0A0H2UHJ3_RAT, Spata31f1, Serpinf2, Rps29-ps15,
D3ZRI8_RAT, Cbr1l2, Icam5, D3Z908_RAT, Il6, Faiml, Trim36, Lrrc3, Ccdc87, Rps19l1, Tff3, Depdc1, Rps26l1, Fut7, Klhdc9, D4A9Q3_RAT, Krt75, Noxa1, D4A861_RAT, Pomc, Ngp, Fam131c, Kcnip4, Pkmyt1, Slc6a12,
C8h3orf18, Tdrkh, LOC108349745, Hic1, Lmntd1, Itln1, Il24, Kcnn1, Gsto2, Phlda2, Peg12, Ccr8, D4A7Z2_RAT, Fbxo17, Best3, Prr11, D3ZHU9_RAT, Sack1c, Ism2, Rpl10al3, Map6d1, Gprc5d, Ints1, Calcb, Slc49a3,
D3ZV50_RAT, Atp6v0a4, St18, Rps27l3, Bmp8a, Sema5b, Ucn3, Plk5, Mep1a, LOC680907, Slc23a3, Ogdhl, M0R8M1_RAT, Ptprn2, F1M7B3_RAT, Defb52, Cd5, Lingo2, Gpr35, Selenov, Magec2l1, Sema6b, LOC100910336, Comp, Reep2,
D4A6W6_RAT, F1LQ15_RAT, Samt2l3, M0RDL2_RAT, Cryba4, Impg1, Duox2, Cacng3, D4A6B9_RAT, Arhgap33, Cfc1, Crmp1, Celf5, Prr16, Rpl36al1, Shisa7, Gdnf, Prr36, Erich4, Cd209e, S100z, Pnmt, Tnfsf9, Disp2, Cpb2,
Nim1k, Dmrtc1b, Nhs, Ano7, Cwh43, Ppy, F1LWD2_RAT, Vstm5, Tlr11, Duoxa2, Trh, Ninj2, Nkain1, P2rx2, LOC362863, rCG_34378, Begain, Ddx21-ps1, Nanos1, Zbtb32, Rnase10, D3ZVH2_RAT, Barhl1, D4A5Y5_RAT, Wfdc15b,
Ostn, F1LUU5_RAT, Gad1, Crip3, C1h6orf118, Sgk2, Ndufv3-ps1, Ptprv, F1M3Y4_RAT, Rnase2, Tac3, Hmgn5b, Ntf4, Sarm1, Gfi1b, Foxa3, Tph1, Guca2a, Ltb4r, Syt8, Slc7a15, Chchd4-ps1, Clcnkb, Efcab3, D3ZT78_RAT,
Rab44, F7, Tmem217, Lrrc4c, Meig1, Fkbp1b, Msi1, F1M3X3_RAT, Tmem169, Cenpi, Ttll11, Inava, Fbxl21, Igf2bp3, Spmap2l, Dtl, Gmnc, Serpina11, Catsperd, Mrpl1, Pimreg, Msh5, Tlr9, F1LVF8_RAT, Fgl1,
Cux2, F1LYQ0_RAT, F1M4R1_RAT, D4AAY6_RAT, Syt9, Bex2, Upk1a, S100a5, Plppr2, Vps37d, Tas2r140, Vnn3, Cyp2s1-ps1, Sphk1, Trpv1, F1LTY5_RAT, Tle6, Dmrt3, Ciroz, Gipc3, Prtn3, Rtn4rl2, Tmem198, Gp1bb, Osr2,
Bsn, Sun5, Kcnk12, Tram1l1, Cdca5, Alox12e, Minar2, F1LXU1_RAT, Gkn2, Cit, C1qtnf4, Hdac1l, Adgrb2, F1M740_RAT, E9PU78_RAT, Ftcd, Zfp773-ps1, Klhl29, Hcn2, Map7d2, Snph, F1M937_RAT, Hpse2, Trpc2, Pcdhb8,
Ca7, Dbf4, D3ZM33_RAT, Sertm1, M0R5K9_RAT, Kif17, M0RCU6_RAT, Ccdc116, Actrt3, Diablol1, Myo1a, Qrfpr, Sost, Msantd1, Rnft2, Hes7, Ngfr, Ndufb4l4, Prrt2, Efna2, Rufy4, Slc38a8, Pabpc4l, D4ACR1_RAT, Lingo1,
Lrfn1, Mab21l3, Cycs-ps9, Cenph, Hoxb8, Krt73, D3ZAK6_RAT, D3ZB50_RAT, Adamts3, Kif18b, A0A0H2UHT7_RAT, Tmem229a, Meox1, F1M990_RAT, Ascl2, Npb, Lpar5, Nrxn2, LOC100362384, Vwa2, P2rx3, F1M825_RAT, F1M3Y3_RAT, Sectm1b, M0RCM6_RAT,
Gng7, Izumo1r, Ttll2, Calr4, Hspa1l, Mptx1, Plaat5, Htr1b, Aunip, A0A0G2JZV7_RAT, M0R692_RAT, Ankrd45, Msx1, Pcdh20, F1M6L8_RAT, Traip, Agbl4, Oosp1, Cfap90, Ube2t, Rell2, Faim, Gpr143, Sstr3, Garin4,
Cd300c, Ibsp, F1M040_RAT, Il27ra, Tmem200a, Fpr3, Ano4, Prss39, Psrc1, Wnt9a, M0RBS3_RAT, A0A0G2K2F9_RAT, M0R9I5_RAT, Tpsab1, F10, Fignl1, Tigd3, Slc6a16, Brinp2, Ccl1, Cdh24, Fam217a, Pabpc4-ps1, Muc20, Dlg5l14,
Ska1, Lrrc73, F1LWD0_RAT, Pycr1, Lmo1, Kcnip1, Pex5, Clec4b2, Klhl35, F1LYU4_RAT, Hsp90aa1-ps17, C1h10orf90, Ceacam19, Proc, Ntm, Ftl1l2, Clec2d, Chaf1b, Bricd5, Tnn, M0RDI3_RAT, Adamts13, Frrs1l, Gp6, Ms4a14,
Espn, Adh6a, Cracd, Rapgefl1, Prkar1b, Atp6v1e2, Dpf1, Acot6, Ccn4, Siglech, Ngf, Rn50_1_2465.1, Pilra, Dner, Cebpe, Hif3a, Map3k7, Tns4, Sap18-ps1, D3ZTK5_RAT, RT1-DMb, Rorc, Nptx1, Hmx2, D3Z9G3_RAT,
Gfra4, Testin, Tspear, Cdc6, M0R9R6_RAT, Nr1i2, Anlnl1, Cntd1, Cel, LOC297756, Mybl2, Gtf2ird1, Defb36, Syt13, Lpgat1l1, Fam110c, Kcnd1, Zfp37-ps1, Mbl1, Kcnh4, Cldn6, B3galt5, Il17b, M0R7Q2_RAT, Hpcal4,
Cyp2ab1, Cpne5, Lyzl4, Pgbd5, Jakmip2, Kash5, Kctd19, Reep6, Tmem202, Mcpt8, D3ZS22_RAT, Pilrb2l9, Tmco3-2, Klhdc8a, Ucn2, Prss22, M0R5T8_RAT, Wnt9b, Col11a1, D4A771_RAT, Gpr55, Bhlhe22, M0R5J4_RAT, Rtbdn, M0R838_RAT,
Ly6g5b, Fcar, Il2ra, Rpl19l1, Tma7b, Zfp296, E2f7, Actl7b, Cplx1, Mef2b, Or6s1, Ihh, Gnmt, LOC120099854, Zfhx2, Tsx, B430306N03Rikl, Htr2c, Aldh1b1, Skint10, Hmgcll1, Tex36, Smim35, Mcm10, Mpl,
Ticrr, Rn50_X_0713.5, Kel, Erp27, Mpig6b, Cox11, Tmem74, Lrrc27, Il13, M0R5W6_RAT, Septin3, D4AEJ0_RAT, Ccne1, Ndufa3-ps3, Stk32b, Rps17l3, Ghrhr, Tmem213, Pianp, Camk1g, Ccr4, Cacng4, Dmrta2, Syce3, Cyp26a1,
Slc1a6, Hist2h2aa2, Pdzrn4, D3ZGS7_RAT, Trpa1, Fgf21, Tmem108, Parpbp, D3ZJY5_RAT, Vmo1, Auts2, Calca, Dydc1, Nlrp10, Aldh1l2, Fcamr, Accsl, C5h9orf43, Slc25a27, D4AD70_RAT, Matcap1, M0R5A0_RAT, Sdsl, Upk3a, E2f8,
Brinp1, Hcrtr2, Bcl11a, Syce1, Rundc3b, Gkn3, Prss30, Zfp575, Upk2, S100a3, Cep72, D3ZU87_RAT, Bglap, Kcna7, Cxcl11, Pole3-ps3, M0R4C5_RAT, F1LYM5_RAT, Agrp, Glis1, Sv2c, ENSRNOP00000064187, Pard6a, Hrob, Rprm,
Ttll6

Genes annotated directly: confidence 0, BodyMap; MIT (1491):
C20h10orf105, Vwa5a, Pole, Defb14, Plcxd2, Slc46a1, Mnd1, Nudt17, Colq, Igflr1, Esrrb, Mis18bp1, Piwil4, M0R4X3_RAT, Airim, Zfp583, Mrgprx3, Zfp668, Acot8, Mefv, Slc22a1, Bdkrb2, Morn3, Prob1, Baat,
Zfp483, Clec5a, Tnfrsf13b, Nsl1, Spmip4, Smim5, Gzmb, Shd, Olfm4, Chtf18, Rhbg, Cd300lb, Crocc, Gas2l3, Mmp17, Trip13, Hsd17b1, Hjurp, Tubb4a, Edil3, Tmem171, Gli2, Sytl5, Usp27x, Dmkn,
Hoxb6, Lrriq3, Togaram2, Prss36, Kpna2l1, F1M2W3_RAT, Acvr2b, Syt12, Nin, Bend3, Robo1, Mr1, Spata1, Padi4, Wfdc6a, Pak6, Wnk2, P2ry4, A0A0G2KB28_RAT, Arpp21, Zkscan7, Cdnf, Eda, Alkbh2, D3ZFF8_RAT,
Tspoap1, Tnfrsf8, Lyrm7, Ppargc1b, Tcp11x2, Pheta1, Eomes, Ttk, Zfpm2, Myocd, Il36b, Intu, Tcf23, Hoxb5, Ngef, Nat8l, Gbp1, Clec2d2l1, Foxo6, Ms4a2, Sel1l3, Cfap53, Klhl38, Amph, Peli3,
Gask1a, LOC690826, Il17rb, Nog, Klf1, Klrg2, Gk5, Fam3d, Hs6st2, Mypn, Rasd2, Cutal, 4933403O08Rik, Mt3, Nemp1, Lrrc74b, Armcx6, Rubcnl, Ikzf4, Uchl1, Nrtn, Ccdc60, Zbtb7c, Ubash3a, D3ZXI2_RAT,
Zfp69, Odad3, Mcm8, Sez6, Trbv16, Serpinb7, Gdf1, Rgn, Slc35g1, Hipk4, Apoa1, Scube3, M0RDZ7_RAT, Kif21b, Dnase1l3, Krt14, D3ZUD1_RAT, Serpini1, Kiaa0319, Slc4a8, Nicol1, Tnfrsf19, Zfp707, Aspm, Pbld1,
Amhr2, Gpr37, Vsig2, Trmo, Stk32a, Dmrt2, Msantd5, Depdc1b, Trmt9b, D3ZZ08_RAT, Gpr15, Ube2u, Frmd5, Ankub1, Cyp39a1, Cntrob, C17h10orf67, Slc41a2, C2cd4d, Birc5, Unc13a, Prr7, Abcg4, Ribc2, Drc5,
LOC691918-2, Slc7a11, Klhl33, Scml4, Mms22l, Selp, Izumo4, Sncaip, Mylk2, Mmp8, Rbm20, RT1-M2, Ncaph, Usp43, Numbl, M1ap, Tas1r1, Fbxl7, Nfatc2, Rnase13, Slc26a8, Tgif2, Cd177, Ogfod1, Nhlrc1,
Pole2, Pbk, Megf11, Cd40lg, Btnl9, Tcf15, Slc1a7, Brsk1, Sack1f, Slc67a2, Srgap3, Melk, Prdm10, Cenpm, LOC102555453, Slc7a4, Fndc1, Cdin1, Map3k19, Zcchc10, Fcrl5, Ackr2, Zfp9-2, Pla2r1, F2rl2,
Apoc3, Niban3, D3ZG03_RAT, Dorip1, Galnt17, M0R5F0_RAT, Pdxkl1, Map1a, C1qtnf9, M0R8J8_RAT, Kifc1, Kcnj14, Sec31b, Fap, Aim2, Sirt4, Dnaaf19, Ccdc106, Fam221a, Slc4a5, Stpg1, C1ql3, Cd151-2, Eef1akmt4, Bik,
Dstl1, Grhl3, Tnfrsf9, Ccr3, F1M1Q7_RAT, Tubb3, Slco1a2, Ccdc74a, F1LZY6_RAT, Havcr2, Gdpd3, Rnf157, Gen1, Nr5a2, Kcnmb1, Rapsn, Them7, Ccdc122, Rnf227, Ppp1r14d, Sox12, Ccdc160, Entpd7, Unc5c, Btbd16,
Dus4l, Mamstr, Ptprz1, Nherf4, Kcnk13, Sars2, Zbp1, Gtse1, Pla2g5, Efhd1, Abca4, Slc6a21, Trbv1, Caps2, Ptges, Rbm46, Rlim, Unc5d, Map3k7cl, Cd28, Rnf152, Bhlha15, Kmo, Rhpn1, Or10aa3,
Fmo6, Zcchc12, Caskin1, Lrp8, Mlc1, Fam227b, RT1-M4, Rad51c, Zfp862, Pirt, Tspyl5, Cdkl1, Fam229b, Pcdhb21, Gjb2, Cyb5rl, Ankfn1, Ece2, Efhb, Pex11g, Spdya, Lyrm9, Aldh1a7, Fam194c, C1h10orf143,
Ltk, Ddo, Kbtbd8, Faap24, Mfsd6l, Ffar2, Tmem156, Tex52, Cxcr5, D4ADN7_RAT, Epb41l3, Epm2a, Rad54l2, Lmntd2, Grin2c, Tasl, Kndc1, 1700092M07Rik, Syn1, Cdhr1, Wdcp, Fcrl1, Iqgap3, Zscan2, Abtb3,
Slc51a, Tlr5, Ndc80, Gdap1, Lgi4, Pask, Cited4, Gtf2a1l, Xrcc2, Apba2, M0RAV0_RAT, Nptxr, Hist3h2ba, Cyb5d2, Dennd6b, Pcdhb13, Col11a2, Ndufb11b, C4bpb, Cetn4, Zfp428, Dnajb3, Pou2f3, Popdc3, Pramef8,
Ssmem1, C3h11orf91, Lgr5, C5h8orf88, Asb15, Mtmr7, Nt5m, Zbtb12, Slc36a2, Erich5, G2, Timp4, A0A0G2JZE1_RAT, Camta1, A630001G21Rikl, Trub1, Scml2, Slc25a29, Jhy, Tmem267, Apc2, Cpa1, Ccdc121, Cntfr, Ddc,
Cdc45, Cacnb4, Plag1, Cdt1, Tmem158, Mcph1, Rxfp2, Snca, Tbx10, Evc2, Cxcr3, Gnb1l, Cntnap1, Abcg2, Olr1585, Trim15, Clec4a2, Armc3, Magix, Tmem25, Rpp25, Hbq1b, Kcnj5, Ptgdr2, Osbp2,
Rimkla, Kif24, Lpar4, Sec14l5, Ephb2, Asb9, Syt17, Ppm1j, Fbxl8, Kbtbd11, Sema4g, Bub1, Col27a1, Dlec1, Cxcl2, Il12rb1, Ms4a18, Homez, Cdca7l, Enox1, Tnfsf14, Akap14, Slc22a4, Ckap2, Ninl,
Matcap2, Tnfsf8, Adcyap1r1, Degs2, Ecm2, Tbx1, Cth, Hoxb7, Nrg1, Heatr4, Tlr12, Tm7sf2, C17h6orf52, Gfra1, Nmnat2, Cdk5r1, Cxcl10, Enkd1, Orm1, Gnrh1, Chst10, Trpv3, Uhrf1, Serhl2, Hykk,
Mall, Slc9a5, Lcn12, Wnt7b, Atp1b2, Spock3, Plekhg6, Usp49, Smpdl3b, Scg5, Fcrlb, Mst1r, Frs3, Plcl1, Il1r2, Cenpu, Gucy2g, Spock1, Bmp2, Tbx18, Rnf207, Coro2a, Pcdhb20, Dhfr, Ccsap,
Pm20d1, Ranbp17, Prr18, Zfp786, Grin2d, Pacrgl, Osr1, Negr1, Rgl3, Kctd1, Lipt1, Apol7bl1, Cbarp, Ncs1, Alkbh4, Lrrc66, D3ZS61_RAT, Syn3, Cdk18, Bfsp1, Micall2, Zfp819, M0RA85_RAT, Dlg2, Slc25a48,
Pappa, Sox9, Slc27a3, Wdr86, Tcam1, LOC102553823, Pcdhga1, Ap3b2, Trim7, Cd96, Add2, Ankrd13d, Cenpe, C3h15orf62, Tp53rkb, Rpl7-ps3, Steap3, Slc2a13, Glis3, Scn4a, Anks6, Kiaa1549, Cyp4f18, Ildr1, Styk1,
Extl1, Asgr2, Hrc, Recql4, Pcsk4, Cyp4f39, Zfp473, Setmar, Runx2, Fam111a, Fancb, Tbx6, E2f3, Ifgga2l2, Slc45a3, Sntg2, Insyn1, Tnfaip6, Zfp853, Cenpf, Dpf3, Cryz, Scart1, Lhfpl1, rCG_33321,
Prdm8, Sec16b, Lca5, C10h16orf90, Ncam1, Doc2g, Adam23, Sh2d1b, Dnmt3b, Apobec1, Resp18, Fn3k, Slc35g2, Cbx2, M0R7P6_RAT, Apba1, Tmc7, Zfp879, Cenpw, Abcc10, Rab33a, Rinl, Atad5, Sox15, Cenpo,
D3ZQW0_RAT, Piwil2, Gnat3, Suv39h2, Fjx1, Fbln7, Hhat, Pus7l, Chdh, M0R693_RAT, F1LUD1_RAT, Hormad2, Asah2, Twist1, Slc6a15, Rab40b, Ly6g6e, Lrrc24, Entpd3, Hgd, Adra1d, Nr2f1, Kcne5, Tmem45a, Zmiz2,
Zfp13, Bcl11b, Tigd5, Tac1, Tmem51, Rab26, Cenpt, Cfap74, Fam180a, Dnmt3l, Lzts1, Tbx19, Tmem139, Lhx6, Slc19a1, Cpeb3, Spata46, Ephx4, Orc6, Areg, Cabp4, Pcdhb16, Vwa7, Hapln3, Zpbp2,
Gpr176, Abcc6, Mpp4, Zc3hav1l, Dnaaf8, Mfsd2a, Nuf2, Ralgps1, Lpar2, Tenm4, Poc1a, Zfp385c, Fgfbp3, Rexo5, Tgfbr3l, Itpka, Ppp2r2b, Ppfia4, Hemgn, Col7a1, Rabif, Dgkg, P2ry1, Stmn2, Prox1,
Cpne4, Klk6, Foxc1, Rgs16, Zmynd12, Jph1, Naf1, Lag3, Ggn, Kif20b, SH_RAT, Cnih2, Fam229a, Plek2, Ntf3, Plk1, Eid2, Hunk, Mex3d, Ntng2, Glra1, Chac1, Mtf1, Nek11, Cfap47,
Grik5, Camk4, Sv2a, Sdk2, L2hgdh, D3ZLH9_RAT, Ccdc190, Gabrp, Gdf11, Hs3st6, Ly9, Epha7, RGD1565478, Ccdc158, Zfr2, Mak, Zfp334, Zswim9, Ccr9, B3gnt8, Mthfd2l, Rps12l4, Arhgef37, Prdm9, Mogat2,
Fanci, Ttc16, Pcnx2, Otc, Tmem14a-2, Slc41a3, Tmem273, Klhdc8b, Naa11, Gpr161, C11h3orf52, Capn13, Slc60a1, Kcnk7, Rad51, Lsm6, Gcsam, Ctrb1, Sack1e, Znf354b, Bmp15, Slc13a2, Fbxo5, Gpr88, Clec11a,
Lrrc75b, Lca5l, Itih4, Fanca, Luzp2, Lbhd2, Slx4ip, Fxyd4, Map9, Sema6c, Il22ra2, Pomgnt2, Cacna2d2, Klhdc4, Col24a1, Dipk2b, Nrg2, Dio2, Stfa2, Sgpp2, Mettl8, Kif1a, Tshz3, Ebf4, Eya1,
Diaph3, Fgf13, Glb1l2, Ak4, Sack1b, Gpr37l1, Baiap3, Spire2, Csprs, Armh4, Ckap2l, Map3k21, St8sia1, Gpr75, Cplane2, Acr, Ggt7, Wdr97, Kcp, C9, Iqch, D4ADL1_RAT, Dntt, Lrrc43, Rad54l,
Igdcc4, Faxc, C14h7orf57, Fam178b, Sack1g, Eef2kmt, Nhej1, Unc79, Pgf, Gjb3, Atrip, Hsd17b13, Kntc1, D4AE42_RAT, Trpv4, Ncapg, Mcmdc2, Sfrp5, Sele, Inpp5j, Nxpe3, Dkk2, Klrb1f, Gpc6, Tha1,
Dmbt1, Spag5, ENSRNOP00000056277, Wdr95, Spata6l, Pllp, Hhipl1, Ptger2, Calr3, Ptger3, Adra2b, rCG_63365, Ypel1, Fcer1a, Adora1, Chst13, Orc1, Fam89a, Hsd17b14, Cacnb1, Neurl1b, Catsper2, Racgap1, Dmc1, Gpr19,
Trat1, Nrip3, Fpr2, Pcgf6, Gjc2, Spns3, Lonrf2, Pnma2, Tmem8b, Themis, Lig1, Sstr1, B3galt4, Prss35, Samd3, Rn50_X_0635.2, Slc1a2, Gper1, Nlgn3, Magi2, Chad, Zfp605l1, Nrcam, Slc7a1, Fndc5,
Nat8f5, D4A4L6_RAT, Cdca2, Cbs, Fam161b, Osm, Csta3, Bora, Twist2, Sla2, Ercc6l, Pop1, Tmem177, Creb5, Foxred2, Pbx4, Sgo1, Tsnaxip1, Cep55, Pcyt1b, C8h3orf62, Rhbdl2, Mrgprf, Ttc6, Il1rl2,
Kynu, Gal3st1, Notum, Pspn, Bicd1, Nudt15, Zswim7, Qprt, Misp, Ccdc61, Esco2, Cd80, Gpr153, Efna4, Plch2, Ptgs2, C2cd4b, Mtus2, Uvssa, Pou2af3, Gsdme, Gabrr2, Nr4a2, Tead2, Chp2,
Kirrel3, Kif2c, Vtcn1, Rrm2l1, Trim14, Plaat1, Krt10, Tcaf2, Zfp112, Crabp1, Cyp2r1, Zfp174, Cdh17, Cdca3, Sostdc1, C2h4orf46, Fam72a, Frat2, Tert, Zbtb3, Dlgap5, Clspn, Ovol2, Scn5a, Pcdhb14,
Gpr15lg, Cfap107, Carns1, Tex26, C12h12orf76, Lins1, Esr1, Lin9, Fgfrl1, Lrrc17, Camp, Rn50_13_0801.2, Zfp449, Adgrg5, Arhgef39, Stpg4, Unc93a, Brca1, Epb42, Tceanc, Sall2, Kcnj4, Ccl12, Ly6g6d, Sh3gl3,
Tnfsf18, Lynx1, Mpzl3, Rps10l1-2, Atp10b, Cd8b, Atl1, Plppr3, Kcnk5, Doc2a, Slfnl1, Pnma8b, Tnfrsf4, Ect2, Dscc1, Clnk, Pheta2, Tmem86b, Gria1, Ttc34, M0R789_RAT, Gemin7, Cdh2, Ubap1l, Apom,
Zfp438, Anln, Wdr93, Rimbp2, Hpdl, Lmo3, Nap1l3, Nat2, Kcne4, Ube2q2l, Arhgef19, Wipf3, Igsf9, Map7d3, Pcdh9, Castor2, Clcn4, Mafa, Tac4, Adamts14, Mark1, Pim2, M0R4Y7_RAT, Tnfsf15, Fcgbp,
Gstcd, Acp4, Trim45, Adgrg3, Rep15, Slc10a5, Ano9, Rhov, Pdxp, Atp7b, Pla2g2f, Cacna2d3, Agr3, Dpep3, Mcoln3, Kif27, Ncr2l1, Prr22, Pou2af2, Chst11, Rn50_10_0699.2, Kif9, Carmil2, D3ZC54_RAT, Slc14a1,
Tfpi2, Rnf112, Gpr158, Klhl30, Fgf9, Robo4, Acsm1, C5h1orf87, Pdgfc, Ccna2, Syne4-2, F1M4I8_RAT, Opn3, Lrrn4cl, Amelx, Fign, Plxdc1, Qtrt1, Tlr1, Prag1, Nxnl2, Myo3b, Kif5a, Brme1, Spsb4,
Tcea2, RT1-Db2, Nat14, Med12l, Gcgr, Foxp3, Klc3, Trim69, Shank2, Lrrc9, Cemip, Nusap1, F1M5L5_RAT, Cep41, Ca6, Syt6, Ucp3, Nalf2, Slc12a8, Scgb1c1, Capn3, C2h5orf34, Agap2, Adam28, Rnf180,
Hoxb4, Cenpk, C4h2orf81, Rccd1, Ccdc34, Sit1, Abcb9, Tulp2, Dbil5, Abo, Ssc4d, Pitx1, Tmeff2, Nipal4, Lin7a, Csdc2, P2ry6, Lgi1, Xrra1, Slc34a3, Paqr5, Asf1b, Tmem40, Mdga2, Cecr2,
Klhl4, Penk, Slc37a2, Gzmbl3, Myh7b, Rn50_10_0706.2, Inha, Mgme1, Dgki, Map3k10, Mdfi, Bard1, Lrp2bp, Sytl3, Spata2L, Fbxl15, Dpp6, F2, Tenm3, Chsy3, D4A242_RAT, Chrd, Cpa4, Gnas, Treml1,
Naif1, C8h11orf65, Kcnt1, Fbxo44, Fsip1, Ears2, Susd4, Cnksr2, Gins1, Fam167b, Cd200r1, Abtb2, Gnaz, Enpp6, Pate5, M0R6S6_RAT, Rnf32, Proca1, Aifm3, Gpr174, Cdhr5, Stk33, Bicdl2, Accs, D4AAL7_RAT,
Igf2, Paqr3, Relt, F1MAE7_RAT, Bub1b, P4htm, D3ZS78_RAT, Cspg5, Mafb, Nphp4, Pcdhb5, Rpl23al4, Map3k1, Mdh1b, RGD1560723, Magee1, Xcl1, Ica1l, Enho, Sybu, Rad9b, Wt1, Trim68, Dpy19l2, Palb2,
Ddx25, Fam228b, Tmem200c, Nfkbid, Fbxo15, Klrg1, Slc2a5, Fam222a, Sass6, Il15ra, Slc39a5, Clip4, Panx1, Ric3, Cdc7, Prelid3a, Fez1, M0RAZ2_RAT, Bdh1, Nags, Prok2, D3ZMY4_RAT, Ros1, Glt8d2, Mybl1,
Klhdc1, Dyrk3, Ccdc180, Stox1, Kiaa1755, Slc4a11, Dhx34, Tubb2b, Sowahb, Fads6, Kics2, F1M8Z3_RAT, Jsrp1, F1LTS8_RAT, Gal3st3, Mkrn3, Lekr1, Slc13a4, Slc2a6, Shroom1, F1LZ11_RAT, Spdef, Skida1, Cercam, LOC102555428,
Enox2, Dmrtc2, Shf, Oasl, Scn2b, Rn50_X_0744.3, Fcho1, F7ETL6_RAT, Katnal2, Ms4a8, Tma16, Col20a1, Gspt2, Tspan33, Armh1, Map3k13, Rhbdl1, Gp1ba, Lgals12, Arhgap19, Apobec4, Plk4, Pcdhb3, Mzf1, Cubn,
Ovol1, Jakmip1, Daw1, Sh2d2a, C130050O18Rikl, Dclk3, Cip2a, Neurl2, Kazald1, Bco2, Brca2, Ankmy1, Celsr2, Gpr39, Aloxe3, Lrrc3b, Armc2, D3ZDM8_RAT, Ccdc33, Sdcbp2, Diras3, Tmem81, Ercc4, Kif19, Napepld,
Cpa2, Bmx, Pcdhb11, Gal3st4, Efcab6, Xcr1, Usp35, Prp2l1, Smyd4, Mrgprx2, Tdp1, Ppp1r42, Nod2, Chst7, Dbndd1, Map10, Gtpbp3, Nsg2, D3ZVW0_RAT, Galnt16, Srms, Bnipl, Gpc2, Tox, Nlgn2,
Cenpa, Usp44, Ctrl, Ggt1, Krt17, Col9a2, Prima1, Tlr6, Gp2, Tekt3, Tp73, Chadl, Dlgap1, Has1, Cpt1c, Gfi1, Clic6, Pnma1, Zfp956, Slc38a4, Igsf11, Il4i1, Bahcc1, Igfbpl1, Itga11,
Pcdhb9, Cacna1h, Gpr132, Chrnb1, Sbspon, Zfp316, Aatk, Lypd1, Pcdhb22, Knstrn, Ca9, Cd200r1l, Cgas, Klhl32, Samd15, Rn50_X_0713.4, Myo7a, Hsd17b7, Sfn, Inhba, Folr1, Morn5, Slain1, Dsn1, Rgs13,
Nlrc3, Podnl1, Rem2, Sez6l, Cerkl, Fxyd7, Hist1h2af, Tmem150b, Ephx3, Ceacam18, Insc, Tcp11, Tnfrsf13c, Ccl27, Rbm12b, Creb3l4, Nxpe2, Rdh16, Ifitm6, Armcx1, F1M7H3_RAT, Pex5l, Zfp354c, Disc1, Ak8,
Dusp23, Vill, Nxph3, Spata17, Gp9, F1M861_RAT, Tekt5, Clmb, Pcp4, Pcdhb4, Tlcd3b, Klhl36, S1pr5, Zfp474, Cadm4, Slc16a14, Tm6sf2, Il23a, Etnk2, Padi2, Crkl, Arhgef4, Camk2a, C13h2orf76, Blk,
Sidt1, Neurl1, Six4, Stx1a, Actr3b, Csmd2, Pcdhb12, Rn50_X_0711.1, Hdac9, C7h12orf56, Pars2, Lgr6, Rnf183, Mettl4, Efr3b, Ms4a6a, Garem2, Rnf150, Fbxo39, Kctd15, Ucma, Haghl, P2ry12, Tmem121, Icam4,
Tube1, Ccdc13, F1M663_RAT, Trim71, Tmprss12, Cgref1, Siglec1, C19h16orf46, Lcmt2, C3ar1, A0A1W2Q6M9_RAT, Ybx2, Ntrk3, Zfp385d, Chrne, C10h17orf100, Cenpn, Kif5c, Trim62, B3gnt5, Prom2, Mroh2a, Eid2b, Mfsd4b3, Spdl1,
Naalad2, Gins3, Lzts3, Cldn23, Vsig4, Sobp, P2ry10b, Ppidl1, Exoc3l2, Tnfrsf25, Atp8b5, Rundc3a, Gli1, Fgf11, Shbg, Samd11

Genes annotated directly: confidence 1, BodyMap; MIT (5585):
Taok3, Bloc1s6, Zfp385b, Gphra, Chd6, Esrra, Hdgfl3, C3h9orf78, Zfp18, Urb1, Nav2, C5h1orf210, Jdp2, Spata2, Dgcr6, Endov, Sema3a, Hmg20b, Snx15, Crlf2, Slc25a15, Abcb4, Fermt3, Slc75a1, Gys1,
Evl, Tmem106a, Tshz1, Mtmr9, C4h2orf68, Pprc1, D3Z7Y4_RAT, Batf3, Mmp19, Zc3h12a, Ahcyl2, Tsc2, Fbln5, Tfip11, Slc2a9, Pik3cd, Siglece, Ltc4s, Swap70, Rnf217, Ago4, Il17rd, Trnt1, Zc3h18, Dach1,
Dync2i2, Flad1, Vars1, Tle4, Sh3bp1, Ilf3, Zfp318, Txndc16, Lpxn, Naa60, Midn, Lmtk2, Pld1, Cd276, Ccdc68, Kirrel1, Ncor2, Snf8, Atm, Itm2a, Prkca, Mettl23, Pnpla7, Pms2, Ercc3,
Zfp451, Ikbkb, Map1b, Chd9, Hecw2, Ccdc88b, Ptpn3, Nelfb, Etfbkmt, Ctif, Pigw, Rfc5, Pxmp4, Gmppa, Dhrs11, Plekhm1, Npff, Atp5f1d, Hif1an, Pofut1, Ribc1, Trpv2, Stk36, Tmem120a, G6pc3,
Fah, Gpatch4, Acap3, Il21r, U2af1l4, Scrn2, Acaa1a, Adamts17, Dact2, Sp100, Brd9, Fitm2, Trdmt1, Atp10d, Cdk6, Fbxw8, Dmap1, Cry2, Lpgat1, Eml6, Tmem218, Rgmb, Ccbe1, Pofut2, Cpsf1,
Asf1a, Siva1, C2, Cdh3, Rasal3, Slc43a2, Nceh1, Prdm4, Cdkal1, Foxk1, Macrod1, Cks2, Cbx7, Jagn1, Tmem229b, Gstz1, Ntn1, Tmem184c, Fam171a2, Poglut1, Mutyh, Eif1b, Znf768, Cgrrf1, Tmem53,
Rusf1, Irgm, Dhrs4, Medag, F1LME6_RAT, Rarb, Snrnp35, Vma12, Coq6, Slc16a9, Acot13, Dcaf7, Thtpa, Uck2, Pabir1, Gjb1, Lsm4, Imp4, Hat1, Fbxo21, Farsb, Dhx30, Actl6a, Vcam1, Ubac2,
Rnf144a, Prickle3, Cstf2, Zcrb1, Hebp1, Cep131, Mims2, Wdr53, Arhgap44, Fut4, C10h17orf58, Josd2, Tsku, Yars1, P2rx1, Dync2li1, Ehmt1, Fbxw7, Ddx55, Ppp2r5b, Polr3d, Rn50_X_0691.2, Fnip2, Hk3, Slc35a4,
Galnt2, Bhlhe40, Nup35, Atg10, Tmem62, Golm2, Gstm4, Polrmt, Pdp2, Tmem64, Wdr20, Aspscr1, Card14, St8sia4, Lyrm2, Mon1b, Pskh1, Rspo1, Pigt, Bcor, Layn, Lcat, Dcaf10, Ppp1r37, Prmt7,
Pdxdc1, Srp19, Cdyl, C10h17orf75, Fra10ac1, Cabin1, Smug1, Gid4, Rab6b, Lrwd1, Blzf1, Ptpre, Cpxm2, Rmp64, Kazn, Nopchap1, Abtb1, Dnai1, Plpbp, Tor2a, Slc39a14, Saxo2, Nprl2, Prkd1, Sgcg,
Dtymk, Mrpl43, Glis2, Ttc39c, Wnt5a, Tmem88, Zfp105, Pir, Nfam1, Kmt5c, Usp12, Pofut4, Eif4ebp1, Shroom3, Surf6, Larp7, Fndc7, Bmp3, Irf5, Mrpl22, Fam110a, Rab32, Per3, Pard3b, Epn3,
Fam222b, Med12, Arvcf, Relb, Nol4l, Prkrip1, Rhobtb1, Chmp7, Cmtm7, Pgp, Bola3, Eef2k, Slc25a33, Neurl4, Pabpc4, Thoc3, Dpagt1, Mcrip1, Tmem170b, Chchd7, Tnfaip8l2, Kif16b, Nfe2, Ccnq, Npat,
L3mbtl2, Elmo2, Cpsf2, Mrpl11, Sec22a, Foxa2, RT1-T24-3, Exoc3l4, Snapc2, Gss, Zmynd10, Spindoc, F1M7L9_RAT, Htra2, Pcbp3, Slc46a3, Myef2, Mtrf1l, Tiprl, Slc38a12, Dph3, Bbof1, Prkab2, Jmjd6, Ppp3r1,
Zfp629, Actr1b, Gpr18, Zscan29, Ncoa7, Slc35f6, Rab36, C11h3orf38, Lrrc8c, Fcgr3a, Wars1, Tradd, Dhx38, Plekha5, Tomm34, Gfra2, Mtx1, Mrps24, Taf8, Creg1, Czib, Ehd3, Zbed4, Ptpn14, Vcan,
Fastkd3, Lig4, Kat2a, Fhip2a, Efl1, Cyp2a1, Map2k6, Dvl2, Polr2a, Erich1, Cep89, Maml2, Gemin6, Nat9, Tjap1, Mbtd1, Prex1, Acad8, Mios, RT1-DOa, Ugdh, 2610008E11Rikl, Ptpn22, Aven, Zfp800,
Osgin2, Twf2, Cad, Cd300e, Commd2, Srrd, Oas1a, Serpinf1, Mxd1, Igbp1, Hsf1, Phactr4, Cramp1, Eif4g3, Hibch, Plekha3, Tinf2, Polr3gl, Ino80c, Creld2, Kcns3, C4a, Cklf, Spidr, Wipi2,
Mtfr1, Rasgrp4, Mrtfa, Mad2l2, N4bp1, 2010315B03Rikl, Ccr6, Ccdc78, Smim11, Aimp2, Tmem39b, Atl2, Spats2l, Nkg7, Gemin2, Mlh1, Hap1, Afg3l1, Opa3, Sestd1, C2cd3, Lclat1, Rft1, Kcnh2, Hs1bp3,
Colgalt2, Cd3d, Mrpl4, Ube4b, Fundc2, Hpse, Ccm2l, Arfgap3, Rwdd1, Ppat, Scarf2, Ube3b, Myc, Ccdc136, Trim2, Kng1, Spring1, Eif4g1, Ckmt1, Tmem9, Bak1, Zdhhc7, Mrpl32, Nrarp, Riiad1,
Foxa1, Inpp1, Chmp4bl1, Peli2, Champ1, Rpap2, Gtf2h2, Zrsr2, Dse, C16h10orf53, Mpdz, Ahcyl1, Snta1, Zbtb43, Acacb, Lto1, Tbl2, Dph7, Cby1, Casp8ap2, Ppp1r7, Pcid2, Azgp1, Det1, Rbm28,
Pik3r6, Rbm38, Rab4b, Apobr, Elf3, Tbl3, Phtf1, Slc12a7, Ssbp4, Polr3b, Pde8b, Carm1, Spr, Synj2bp, Mrps31, Cul4b, Zfand2b, Vcf1, Dis3, Snu13, Catip, Htatsf1, Anks3, Tlcd5, Noc4l,
Slc35a1, Krtcap2, Zfp365, Rad52, Obsl1, Fam98c, Cerk, Zfyve16, Creb1, Zfp12, Chd3, Rnf214, Saysd1, Bax, Gpbp1l1, Stap1, Bfar, Tars1, Tor4a, Pknox2, Taf5l1, Itgb3bp, Plekhf1, Dclre1a, Tatdn3,
Plau, Gtf2f2, Fmo3, Il18, Slc16a2, C13h1orf74, Snx24, Fam133b, Ndor1, Kcnmb2, Rab7b, Med15, Pdap1, Ampd2, Timm8b, Dgkq, Zfp512b, Arl11, Ch25h, Lyplal1, Hnf1b, Adamtsl3, Trak1, Gtf2h1, Ppp1r15a,
Thada, Ass1, Uck1, Thsd1, Chd1l, Adora2a, Dap3, Prorp, Eif5b, Spryd3, Ppip5k2, Tmed8, Arhgap25, Spin1, Map7, Arsi, Ngrn, Rreb1, Adcy5, Mtm1, Ncoa5, Rasa4, Hspb6, Nlk, Meaf6,
Mta3, RT1-M3-1, Clca5, Higd1a, Stk16, Slc35c1, Ackr4, Cfap43, Styx, Hras, Stard5, Atxn7, Dhx29, Stimate, Icmt, Mfap1a, Clxn, Taf1c, Celsr1, Enc1, Cox18, Fbxo32, Cep63, Xrcc1, Als2cl,
Lrrc4, Mal, Nsun7, Angpt2, F11, Il1rl1, P2rx7, Cuedc2, Nxpe1, Khdrbs1, Irag1, Shisa4, Dlk1, Adh1c, Trappc1, Dhtkd1, Tubb6, Nsmf, Agpat4, Gon4l, Cyb5r1, Usp53, Zfp267, Pcyox1l, Coprs,
Lin37, Cyp2s1, Rcbtb1, Atg4c, Mrps10, Mpv17l2, Arl3, Dnai2, Apool, P4ha3, Qng1, Usp38, Acad11, Amacr, Cdc16, Nemp2, Nfkbib, Dixdc1, Enoph1, Spi1, Hspbap1, Tnfrsf14, Cdk1, Timm22, Tram2,
Mon1a, Ahsp, Rftn2, Lyl1, Gse1, Mau2, Tom1l1, Ap3m2, Grem2, Ube2l6, C2cd2l, Tmem170a, Cdkn2aip, Sord, Prdm6, Cse1l, Zfp143, Steap2, Vamp4, Ccdc112, Pde8a, Mtor, Klf13, Birc3, Arl6

Term: lung
One of the usually paired compound saccular thoracic organs that constitute the basic respiratory organ of air-breathing vertebrates.
Identifier: BTO:0000763
Parent terms: is a respiratory system
